# ubiquitin ligase complex scaffold activity

Organism: Xenopus tropicalis
Source: Gene Ontology annotations
Aspect: molecular function
Evidence codes: IBA biological aspect of ancestor

The binding activity of a molecule that brings together an ubiquitin ligase and an ubiquitin ligase-substrate adaptor, permitting those molecules to function in a coordinated way.

Genes annotated directly: enables, IBA (7):
cul3, cul1, cul4a, cul9, cul2, cul5, cul4b

Identifier: GO:0160072
Parent terms: is a protein complex scaffold activity
